Organism: Homo sapiens
Source: Harmonizome dataset HMDB Metabolites of Enzymes
Set type: metabolite
Association: protein-metabolite associations by manual literature curation
Measurement: association by literature curation

Genes (44):
PIGO LBP B3GNT5 CD1A PLEKHA8 PIGY GBGT1 GLTPD2 PIGX CD1C NEU3 CD1E PIGS PIGV NPC2 CPTP PIGG PIGT PIGQ PIGW PIGU PLEKHA8P1 PIGC ST3GAL5 GPAA1
PIGF PIGM PIGN GBA2 PIGL B3GALT5 ST8SIA1 B4GALNT1 PIGK B3GALT4 PIGP GLTP PIGZ PIGB CD1B PIGA PIGH CD1D GM2A

Set: Ganglioside GM2 (d18:1/18:1(11Z))
Link: http://www.hmdb.ca/metabolites/HMDB11910
